liver benign neoplasm
Danio rerio, Alliance of Genome Resources disease annotations

Tumors or cancer of the LIVER.

Identifier: DOID:916
Synonyms: epithelial hepatic and intrahepatic bile duct neoplasm
Parent terms: is a endocrine organ benign neoplasm; is a hepatobiliary benign neoplasm; is a Liver Neoplasms
Child terms with annotated genes: hepatocellular adenoma (4); hepatic angiomyolipoma (1)
Evidence codes: IEA electronic annotation

Associated genes (12):
- aldob (aldolase, fructose-bisphosphate B): marker via orthology, IEA based on Aldob (Rno)
- cdkn1a (cyclin dependent kinase inhibitor 1A): marker via orthology, IEA based on Cdkn1a (Rno)
- col1a1a (collagen, type I, alpha 1a): marker via orthology, IEA based on Col1a1 (Rno)
- col1a1b (collagen, type I, alpha 1b): marker via orthology, IEA based on Col1a1 (Rno)
- h2ax (H2A.X variant histone): marker via orthology, IEA based on H2ax (Rno)
- hspa4a (heat shock protein family A (Hsp70) member 4a): marker via orthology, IEA based on Hspa4 (Rno)
- hspa4b (heat shock protein family A (Hsp70) member 4b): marker via orthology, IEA based on Hspa4 (Rno)
- il10 (interleukin 10): marker via orthology, IEA based on Il10 (Rno)
- kmt5c (lysine methyltransferase 5C): marker via orthology, IEA based on Kmt5c (Rno)
- met (MET proto-oncogene, receptor tyrosine kinase): marker via orthology, IEA based on Met (Rno)
- mthfr (methylenetetrahydrofolate reductase (NAD(P)H)): marker via orthology, IEA based on Mthfr (Rno)
- tut4 (terminal uridylyl transferase 4): implicated via orthology, IEA based on TUT4 (Hsa)

Further genes annotated to more specific terms (5):
carm1, hnf1a, hp, ptpn11a, tsc2
